microRNA set: regulation of bone resorption (GO:0045124)
Species: Rattus norvegicus
Database: miEAA, GO Annotations indirect mature

microRNAs (1):
- rno-miR-34a-3p
